INO80B
Homo sapiens, miEAA, miRTarBase mature

microRNAs (14):
hsa-miR-3136-5p, hsa-miR-888-3p, hsa-miR-4439, hsa-miR-4513, hsa-miR-484, hsa-miR-6855-3p, hsa-miR-2277-3p, hsa-miR-323b-3p, hsa-miR-335-5p, hsa-miR-3660, hsa-miR-4662a-5p, hsa-miR-4526, hsa-miR-181b-5p, hsa-miR-6857-3p
